asparagine-tRNA ligase activity
Aspergillus nidulans FGSC A4, Gene Ontology annotations

Catalysis of the reaction: L-asparagine + ATP + tRNA(Asn) = AMP + Asn-tRNA(Asn) + diphosphate + 2 H+.

Identifier: GO:0004816
Synonyms: asparaginyl-tRNA synthetase activity
Parent terms: is a aminoacyl-tRNA ligase activity
Aspect: molecular function
Evidence codes: IBA biological aspect of ancestor; IEA electronic annotation

Genes annotated directly (2):
- ANIA_07479 (asparagine--tRNA ligase DED81): enables, IBA; IEA
- ANIA_03073 (asparagine--tRNA ligase SLM5): enables, IBA; IEA
